Organism: Homo sapiens
Source: Enrichr library Rare Diseases AutoRIF ARCHS4 Predictions
Set type: genes associated with a disease
Resource: https://amp.pharm.mssm.edu/geneshot/

Genes (200):
CDC42BPB, NCOR2, CLPTM1, SEPTIN9, HNRNPL, MLEC, PPP3R1, UBA1, CHMP4B, ZC3H7B, ARHGEF2, GAA, HMGXB3, FAM120A, TRAF7, PKM, AP1B1, NOTCH2, HNRNPUL2-BSCL2, CNOT1, KLF16, AKT1S1, GTF3C1, PSMD3, SENP3,
HNRNPU, CLCN7, CENPB, TAOK2, MCM3AP, CLUH, PACSIN2, UBR4, EEF2, LRRC59, CERS2, CMTR1, IPO7, ETF1, NACC2, XAB2, NFE2L1, ANKRD52, CYFIP1, TFE3, FLII, DYNC1H1, USP19, INPPL1, CARM1,
FUBP3, AP2B1, ISY1-RAB43, RPTOR, ZFP91, SPTAN1, AKT1, SBF1, MGAT1, AP3D1, TPD52L2, RAD23B, RAPGEF1, LARP1, DDB1, SEC16A, NACC1, NOMO1, SLC4A2, WDR1, VCP, SEC61A1, GALNT2, DHX37, LMNB2,
PPP1R9B, NEURL4, FLNA, STRN4, SDF4, INTS1, SLC39A7, BAG6, SURF4, PRRC2A, TBC1D9B, GRINA, GNB1, ADIPOR2, RNF40, PICALM, PSAP, FBXL19, CALR, ARHGAP35, CLTC, SCAF1, CANX, LONP1, MYBBP1A,
PTBP1, MYO9B, GNS, TRIM28, PRPF19, U2AF2, ANAPC2, APH1A, BSG, GPR107, ZDHHC5, TRRAP, NUCB1, UBQLN1, PLEKHM2, UBE3C, ERF, CHPF2, PRKCSH, DNM2, EIF4G1, HDGF, MAPKAPK2, EIF4H, HNRNPUL1,
SUPT6H, MAPKAP1, GCN1, RAB5C, INF2, TLN1, TATDN2, HTT, SND1, MGAT4B, SZRD1, POLR2A, SMG5, DNAJC5, HUWE1, IRAK1, GNB2, MINK1, MFN2, LAMP1, HIRA, UPF1, CTNNA1, INCENP, NAGLU,
RAB35, SART1, ARF3, PES1, PTPN11, ABL1, GATAD2A, TRIP12, KDM5C, BLTP2, MPRIP, TRAPPC10, NELFB, AP2M1, IGF2R, EIF3B, PIP5K1A, ILRUN, ACIN1, USP5, PCNX3, PRPF8, GANAB, CCAR2, KHSRP,
MYH9, OGDH, ATRN, NOP9, ARHGEF11, PHRF1, NDST1, PTPN23, UBTF, ACTN4, OGFR, MOGS, YKT6, RANGAP1, SLC27A4, FAM168B, TMEM63B, WDR81, CDC50A, PTPA, CAPNS1, ATXN7L3, PIEZO1, HDLBP, PNPLA6

Set: Hypergonadotropic ovarian failure familial or sporadic
